Organism: Homo sapiens
Source: Rat Genome Database disease ontology annotations
Evidence codes: IAGP association of genotype and phenotype

Genes annotated directly (1):
- CACNA1H (calcium voltage-gated channel subunit alpha1 H): IAGP from ClinVar; IAGP from OMIM; IAGP from ClinVar PMID:12891677; 5 more

Disease: Childhood Absence Epilepsy 6
Identifier: DOID:9001945
Synonyms: ECA6; EIG6
Parent terms: is a childhood absence epilepsy; is a Idiopathic Generalized Epilepsy
